# Respiratory Insufficiency

Organism: Homo sapiens
Source: DisGeNET, all sources
Class: Pathologic Function

Score 0.3 or more (13):
- MECP2 (methyl-CpG binding protein 2)
- TBCD (tubulin folding cofactor D)
- IFT80 (intraflagellar transport 80)
- MGME1 (mitochondrial genome maintenance exonuclease 1)
- CACNA1S (calcium voltage-gated channel subunit alpha1 S)
- IGF1R (insulin like growth factor 1 receptor)
- MAPT (microtubule associated protein tau)
- OPRM1 (opioid receptor mu 1)
- PDYN (prodynorphin)
- PLAT (plasminogen activator, tissue type)
- TRH (thyrotropin releasing hormone)
- SLC23A1 (solute carrier family 23 member 1)
- FBLN5 (fibulin 5)

Score 0.1 to 0.3 (300):
ABCA3, ACOX1, ACTA1, ACVR1, AGT, AGTR1, ALAD, BIN1, SLC25A4, ASAH1, ASNS, BCS1L, BDNF, DST, SLC25A20, CFL2, CHAT, CHRNB1, CHRND, CHRNE, COL1A1, COL1A2, COL3A1, COL11A1, COL11A2,
COL12A1, COL13A1, COX10, COX15, CPS1, CPT2, CRAT, CSF2RB, CTLA4, CTSD, CYP27A1, ACE, DCTN1, DMD, DNM2, SLC26A2, EDN3, EGR2, ERF, FKTN, FGFR1, FGFR3, FGFR2, FHL1, FOXI1,
FLNA, FLNB, FLNC, FUT8, GAA, GDNF, GLA, GLI3, GLUL, H3-3A, HADHA, HADHB, HLA-DPA1, HLA-DPB1, HRAS, HSPG2, INPPL1, JAK2, KCNJ6, KCNJ10, KRT5, KRT6A, KRT6B, KRT14, KRT16,
KRT17, LBR, LFNG, LIFR, LIG4, LMNA, LRP5, MARS1, MPL, MT-CO1, MT-CO2, MT-CO3, MTM1, MT-ND1, MT-ND2, MT-ND3, MT-ND4, MT-ND5, MT-ND6, MTRR, MT-TF, MT-TH, MT-TL1, MT-TQ, MT-TS1,
MT-TS2, MT-TW, MUSK, MYBPC1, MYD88, MYH7, MYO9A, MYOD1, NDUFA1, NDUFA6, NEB, NDUFA9, NDUFA10, NDUFB3, NDUFB8, NDUFB9, NDUFB10, NDUFS1, NDUFS2, NDUFS3, NDUFV1, NDUFS4, NDUFS6, NDUFS8, NDUFV2,
NUP88, OCRL, SLC26A4, PEX1, PEX6, PEX7, PEX10, PEX12, PEX13, PEX14, SLC25A3, PHYH, PKHD1, PLOD1, PLOD2, PMP22, EXOSC9, PMS2, POLG, PRKCSH, PRPS1, PRTN3, PSAP, PSMB8, PURA,
PEX19, PEX2, PEX5, RAPSN, REN, RMRP, RYR1, SCN4A, SDHA, SLC18A3, SLC25A1, SMN1, SNAP25, SOX9, SURF1, TCOF1, TNNT1, TPM2, TPM3, TSC1, TSC2, TTN, UBA1, VRK1, WFS1,
ZNF148, ALMS1, AAAS, COLQ, LTBP4, PEX3, CNTNAP1, PEX11B, PHOX2B, SLC7A7, AIFM1, CRLF1, PLAA, PEX16, ADAMTS3, BAG3, POLR1C, SEMA3E, IFT140, MAMLD1, FARSB, TSFM, SF3B4, SPEG, KLHL41,
RNASEH2A, NPC2, DLL3, SEPTIN9, LIAS, PLPBP, SEC63, POLG2, USP18, NFASC, SYNE2, TRIM2, LARS2, PIP5K1C, CLCF1, NDUFAF3, ABCA12, IFT172, PTPN22, HIBCH, INVS, NDUFAF4, GMPPB, GMPPA, POMT2,
SLC25A24, RRM2B, EXOSC3, POLR1D, NDUFAF1, COQ4, TIMMDC1, UFM1, DYNC2LI1, NDUFB11, TET2, NSUN2, TMEM70, AGGF1, DYNC2I1, FOXRED1, CHD7, PEX26, AGK, TMEM126B, LMOD3, TWNK, MCCC1, POGLUT1, COQ9,
SELENON, WDR35, WDR19, TRPV4, FKBP10, TRAPPC11, PIEZO2, MRPS14, MCCC2, STRA6, NDUFAF5, FKRP, SLC52A2, TMEM231, SH3TC2, FAT4, DYNC2H1, TTC21B, NUBPL, FLAD1, SLC19A3, TRIM8, C19orf12, HES7, DYNC2I2,
RFT1, NDUFAF2, COG7, G6PC3, TBCK, SLC52A3, NDUFA11, RIPPLY2, MESP2, CCBE1, CEP120, BMPER, FCSK, DZIP1L, STAC3, TMEM256, NALCN, MYO1H, DOK7, NDUFS7, NHLRC2, LIPT2, MYMK, CISD2, TMEM256-PLSCR3

Score below 0.1, mostly text-mined (2):
- IL10 (interleukin 10)
- SGCA (sarcoglycan alpha)

UMLS: C0035229
